Organism: Homo sapiens
Source: Harmonizome dataset GeneRIF Biological Term Annotations
Set type: biological term
Association: gene-biological term associations from literature-supported statements describing functions of genes
Measurement: association by literature curation

Genes (20):
ABCB1 ADGRL3 ADRA2A BCHE BDNF COMT DBH DRD2 DRD4 FMR1 FOXP2 HTR2A MAOA MTHFR PRKN SLC6A3 SLC6A4 SPOCK3 TPH1 TPH2

Set: attentiondeficithyperactivity
